M1 macrophage, Kidney, Renal Cell Carcinoma
Homo sapiens, CellMarker 2.0

Cell Ontology: CL:0000863
Papers: Tumor and immune reprogramming during immunotherapy in advanced renal cell carcinoma. Cancer cell 2021 (PMID 33711272)
Tissue: Kidney
Condition: Renal Cell Carcinoma

Marker genes (1):
- VSIR (V-set immunoregulatory receptor): experiment (PMID 33711272)
